Organism: Caenorhabditis elegans
Source: WormBase phenotype annotations

Genes whose perturbation gives this phenotype (12):
- C25D7.12 (pseudo): (allele) WBPaper00001691
- C25D7.19: (allele) WBPaper00001691
- cdk-1 (Cyclin-dependent kinase 1): (allele) WBPaper00036019
- cdk-4 (Cyclin-dependent kinase 4 homolog): (RNAi) WBPaper00026839
- cye-1 (G1/S-specific cyclin-E): (RNAi) WBPaper00026839
- fkh-6 (Forkhead transcription factor fkh-6): (RNAi) WBPaper00006485
- pop-1 (Protein pop-1): (allele) WBPaper00036019
- sdc-3 (Zinc finger protein sdc-3): (allele) WBPaper00001691
- sys-1 (Beta-catenin homolog sys-1): (allele) WBPaper00036019
- tra-2 (Sex-determining transformer protein 2): (allele) WBPaper00053589
- ufd-2 (Ubiquitin conjugation factor E4 ufd-2): (RNAi) WBPaper00028730
- xol-1 (XO lethal protein 1): (allele) WBPaper00053589

Further genes annotated to more specific terms (87):
acs-4, atx-2, bud-31, cacn-1, cap-2, ceh-10, cpb-3, cus-2, cyn-4, D2045.5, ddx-15, dpy-21, dss-1, egl-15, egl-32, egl-50, ego-1, F21H12.11, F37C12.14, fbf-1, fbf-2, fem-1, fem-2, fem-3, fog-1,
fog-2, fog-3, gld-1, gld-3, H12I13.7, H20J04.6, her-1, ife-3, ima-3, K09E4.1, laf-1, let-513, let-544, lin-45, lst-1, mag-1, mdf-1, mdf-2, mog-1, mog-2, mog-3, mog-4, mog-5, mog-7, mpk-1,
mtr-4, nasp-1, nasp-2, ncbp-2, nos-2, nos-3, oops-1, pas-5, pgl-1, polq-1, prp-17, puf-8, rab-18, rnp-4, rnp-6, rnp-8, rpn-10, rsr-2, sap-49, sart-3, sdc-1, sdc-2, sel-10, sex-1, sog-10,
sor-1, stu-2, tra-1, tra-3, tra-4, trd-1, uaf-1, vbh-1, vps-33.2, Y48A6C.12, Y65B4A.8, yju-2

Phenotype: sex determination variant
Any variation in the processes that govern the sexually dimorphic development of germline or somatic tissue compared to control.
Identifier: WBPhenotype:0000822
Parent terms: is a sexually dimorphic development variant
Child terms with annotated genes: feminization of XX and XO animals (26); male sexual development variant (7); hermaphrodite sexual development variant (74)
